Relations of Homo sapiens HAPLN2 in curated interaction databases, through Pathway Commons

HAPLN2 interacts with ASB13 (IntAct/BioGRID) [PMID 32296183]; BANP (IntAct/BioGRID) [PMID 32296183]; CCDC125 (IntAct/BioGRID) [PMID 32296183]; CIDEB (IntAct/BioGRID) [PMID 32296183]; EXOSC8 (IntAct/BioGRID) [PMID 32296183]; FHL3 (IntAct/BioGRID) [PMID 32296183]; FHL5 (IntAct/BioGRID) [PMID 32296183]; FNDC3B (IntAct/BioGRID) [PMID 32296183]; GOLGA6L9 (IntAct/BioGRID) [PMID 32296183]; GPRIN2 (BioGRID) [PMID 32296183]; KRT15 (IntAct/BioGRID) [PMID 32296183]; KRT27 (IntAct/BioGRID) [PMID 32296183]; KRT31 (IntAct/BioGRID) [PMID 32296183]; KRT33B (IntAct/BioGRID) [PMID 32296183]; KRT34 (IntAct/BioGRID) [PMID 32296183]; KRT35 (IntAct/BioGRID) [PMID 32296183]; KRT37 (IntAct/BioGRID) [PMID 32296183]; KRT40 (IntAct/BioGRID) [PMID 32296183]; KRT85 (IntAct/BioGRID) [PMID 32296183]; KRTAP10-8 (IntAct/BioGRID) [PMID 32296183]; KRTAP19-5 (IntAct/BioGRID) [PMID 32296183]; KRTAP2-3 (BioGRID) [PMID 32296183]; KRTAP2-4 (IntAct/BioGRID) [PMID 32296183]; KRTAP6-2 (IntAct/BioGRID) [PMID 32296183]; KRTAP6-3 (BioGRID) [PMID 32296183].
HAPLN2 interacts with KRTAP9-2 (IntAct/BioGRID) [PMID 32296183]; MDFI (IntAct/BioGRID) [PMID 32296183]; MID2 (IntAct/BioGRID) [PMID 32296183]; MTUS2 (IntAct/BioGRID) [PMID 32296183]; NBPF19 (BioGRID) [PMID 32296183]; NOTCH2NLA (BioGRID) [PMID 32296183]; NOTCH2NLC (IntAct) [PMID 32296183]; OIP5 (IntAct/BioGRID) [PMID 32296183]; PFDN5 (IntAct/BioGRID) [PMID 32296183]; PM20D2 (IntAct/BioGRID) [PMID 32296183]; PNMA1 (IntAct/BioGRID) [PMID 32296183]; PNMA2 (IntAct/BioGRID) [PMID 32296183]; PPP1R16B (IntAct/BioGRID) [PMID 32296183]; PSTPIP1 (IntAct/BioGRID) [PMID 32296183]; SEC13 (IntAct/BioGRID) [PMID 32296183]; SSC4D (BioGRID) [PMID 32296183]; TFCP2 (IntAct/BioGRID) [PMID 32296183]; TRIM23 (IntAct/BioGRID) [PMID 32296183]; TRIM27 (IntAct/BioGRID) [PMID 32296183]; VWC2 (IntAct/BioGRID) [PMID 32296183]; ZMYND12 (IntAct/BioGRID) [PMID 32296183]; ZNF438 (IntAct/BioGRID) [PMID 32296183]; ZNF655 (IntAct/BioGRID) [PMID 32296183].